Curated Gene Ontology annotations of one organism
Evidence codes: EXP inferred from experiment; IMP mutant phenotype; IPI physical interaction; ISS sequence or structural similarity

polysaccharide binding (molecular function, GO:0030247)
- XET16A (Xyloglucan endotransglucosylase/hydrolase): enables, ISS

protein binding (molecular function, GO:0005515)
- ERF1-2 (Eukaryotic peptide chain release factor subunit 1-2): enables, IPI with UniProtKB:A2T1U1 PMID:21175633
- OR (Protein ORANGE, chloroplastic): enables, IPI with UniProtKB:D2K759 PMID:21175633

cytoplasm (cellular component, GO:0005737)
- ERF1-1 (Eukaryotic peptide chain release factor subunit 1-1): located in, ISS
- ERF1-3 (Eukaryotic peptide chain release factor subunit 1-3): located in, ISS
- ERF1-2: located in, ISS

nucleus (cellular component, GO:0005634)
- REM1 (B3 domain-containing protein REM1): located in, ISS PMID:11842146
- OR: located in, EXP PMID:21175633

plastid (cellular component, GO:0009536)
- OR: located in, EXP PMID:17172359

chromoplast organization (biological process, GO:0009661)
- OR: involved in, IMP PMID:17172359

flower development (biological process, GO:0009908)
- REM1: involved in, ISS PMID:11842146

positive regulation of carotenoid biosynthetic process (biological process, GO:1904143)
- OR: involved in, IMP PMID:17172359

unidimensional cell growth (biological process, GO:0009826)
- OR: involved in, IMP PMID:21175633

Organism: Brassica oleracea var. botrytis
